FARP2 (Homo sapiens): relations recorded in curated interaction databases

FARP2 interacts with AGBL4 (BioGRID) [PMID 36674791]; AGK (BioGRID) [PMID 32203420]; BGLT3 (BioGRID) [PMID 33543443]; BSG (BioGRID) [PMID 35831314]; C11orf52 (BioGRID) [PMID 34079125]; C3orf49 (BioGRID) [PMID 33961781]; CCDC88A (IntAct/BioGRID) [PMID 28514442, 33961781]; CCNF (BioGRID) [PMID 36114006]; CD6 (BioGRID) [PMID 33961781]; CDH1 (BioGRID) [PMID 35525274]; CDK4 (BioGRID) [PMID 35525274]; CDK6 (BioGRID) [PMID 35525274]; CFAP184 (BioGRID) [PMID 33961781]; CHN1 (IntAct/BioGRID) [PMID 32203420]; CHRM3 (IntAct/BioGRID) [PMID 28514442, 33961781]; CLNS1A (IntAct/BioGRID) [PMID 28514442, 33961781, 35271311]; COPRS (IntAct/BioGRID) [PMID 28514442]; CSNK1E (IntAct/BioGRID) [PMID 23455922, 32707033]; DNAJB1 (IntAct/BioGRID) [PMID 32203420]; EGLN3 (BioGRID) [PMID 26972000]; ESR1 (IntAct/BioGRID) [PMID 31527615]; ESR2 (BioGRID) [PMID 29509190]; FGFR3 (IntAct) [PMID 34591642]; GAR1 (BioGRID) [PMID 33961781]; GPR156 (IntAct/BioGRID) [PMID 28514442, 33961781].
FARP2 interacts with HERC2 (IntAct/BioGRID) [PMID 28514442, 33961781]; HNRNPCL2 (BioGRID) [PMID 33961781]; HNRNPL (BioGRID) [PMID 28611215]; HSCB (IntAct/BioGRID) [PMID 28380382]; KCNE3 (BioGRID) [PMID 33961781]; KCNJ2 (IntAct) [PMID 32541000]; KRAS (BioGRID) [PMID 34079125]; LYN (BioGRID) [PMID 34079125]; MAGEB2 (BioGRID) [PMID 33961781]; MAX (BioGRID) [PMID 32203420]; MGA (BioGRID) [PMID 32203420]; MISP (IntAct/BioGRID) [PMID 28514442, 33961781]; MYCBP (BioGRID) [PMID 32203420]; NCBP3 (IntAct/BioGRID) [PMID 28514442]; NEURL4 (BioGRID) [PMID 33961781]; NOC2L (IntAct/BioGRID) [PMID 32203420]; NOG (BioGRID) [PMID 33961781]; NRAS (BioGRID) [PMID 30639242]; NSRP1 (BioGRID) [PMID 32203420]; NUP93 (BioGRID) [PMID 32203420]; PDZK1 (BioGRID) [PMID 14531806]; PIK3R2 (IntAct) [PMID 28169297]; PIP (BioGRID) [PMID 33961781]; PLK1 (IntAct/BioGRID) [PMID 25659891, 32707033]; PNKD (IntAct/BioGRID) [PMID 32203420].
FARP2 interacts with PRICKLE3 (IntAct/BioGRID) [PMID 28514442, 33961781]; PRKCI (IntAct/BioGRID) [PMID 28514442, 33961781]; PRKCZ (IntAct/BioGRID) [PMID 31980649]; PRKN (BioGRID) [PMID 35256949]; PRMT5 (IntAct/BioGRID) [PMID 28514442, 33961781]; PSD2 (BioGRID) [PMID 33961781]; PSPC1 (BioGRID) [PMID 35271311]; PTGER3 (IntAct/BioGRID) [PMID 26186194, 28514442, 33961781]; RBFOX2 (BioGRID) [PMID 32203420]; RIOK1 (IntAct/BioGRID) [PMID 28514442, 33961781]; RIPK4 (IntAct/BioGRID) [PMID 26972000]; RNPS1 (BioGRID) [PMID 33961781]; RPS19 (BioGRID) [PMID 33961781]; RPS27A (IntAct/BioGRID) [PMID 28514442, 33961781]; SRC (HPRD) [PMID 12771149]; SRP9 (BioGRID) [PMID 35271311]; SSR4 (IntAct/BioGRID) [PMID 32203420]; STIP1 (BioGRID) [PMID 32203420]; TACR3 (BioGRID) [PMID 33961781]; TMEM263 (BioGRID) [PMID 32203420]; TP53 (BioGRID) [PMID 32807901]; TRIM25 (BioGRID) [PMID 29117863]; TRIM41 (IntAct/BioGRID) [PMID 28514442, 33961781]; TRIM67 (BioGRID) [PMID 36215168]; TUBB4A (BioGRID) [PMID 32203420].
FARP2 interacts with UBE2G2 (IntAct/BioGRID) [PMID 21988832]; VAV1 (IntAct/BioGRID) [PMID 32203420]; VIRMA (BioGRID) [PMID 29507755]; WWC1 (BioGRID) [PMID 33961781]; XPO1 (BioGRID) [PMID 26673895]; YWHAG (HPRD) [PMID 15324660]; ZRANB1 (BioGRID) [PMID 35944360].
FARP2 is in a complex with NRP1 (CORUM) [PMID 16286926]; PLXNA1 (CORUM) [PMID 16286926]; PLXNA2 (CORUM) [PMID 16286926]; PLXNA3 (CORUM) [PMID 16286926]; PLXNA4 (CORUM) [PMID 16286926].